Organism: Mus musculus
Source: TransmiR v3, ChIP-seq

Level 1: binding at a predicted promoter (138):
- mmu-let-7i
- mmu-mir-101c
- mmu-mir-106b
- mmu-mir-107
- mmu-mir-12180
- mmu-mir-12185
- mmu-mir-12186
- mmu-mir-12187
- mmu-mir-12188
- mmu-mir-12191
- mmu-mir-12193
- mmu-mir-12197
- mmu-mir-12200
- mmu-mir-12201
- mmu-mir-12202
- mmu-mir-126a
- mmu-mir-1271
- mmu-mir-138-2
- mmu-mir-140
- mmu-mir-141
- mmu-mir-142a
- mmu-mir-146b
- mmu-mir-1668
- mmu-mir-17
- mmu-mir-1843a
- mmu-mir-1893
- mmu-mir-18a
- mmu-mir-1902
- mmu-mir-1936
- mmu-mir-1942
- mmu-mir-1945
- mmu-mir-1946b
- mmu-mir-1955
- mmu-mir-1956
- mmu-mir-1962
- mmu-mir-1970b
- mmu-mir-1970c
- mmu-mir-19a
- mmu-mir-19b-1
- mmu-mir-200c
- mmu-mir-20a
- mmu-mir-219b
- mmu-mir-21a
- mmu-mir-21c
- mmu-mir-23a
- mmu-mir-24-2
- mmu-mir-25
- mmu-mir-26a-1
- mmu-mir-26b
- mmu-mir-27a
- mmu-mir-3057
- mmu-mir-3065
- mmu-mir-3080
- mmu-mir-3083b
- mmu-mir-3086
- mmu-mir-326
- mmu-mir-339
- mmu-mir-3473c
- mmu-mir-3473d
- mmu-mir-3535
- mmu-mir-3968
- mmu-mir-3971
- mmu-mir-484
- mmu-mir-497b
- mmu-mir-505
- mmu-mir-5098
- mmu-mir-5103
- mmu-mir-5104b
- mmu-mir-5106
- mmu-mir-5112
- mmu-mir-5113
- mmu-mir-5119
- mmu-mir-5135
- mmu-mir-5136
- mmu-mir-5615-1
- mmu-mir-5620
- mmu-mir-5627
- mmu-mir-6236
- mmu-mir-6349
- mmu-mir-6361
- mmu-mir-6369
- mmu-mir-6383
- mmu-mir-6387
- mmu-mir-6769b
- mmu-mir-687
- mmu-mir-688
- mmu-mir-6910
- mmu-mir-6912
- mmu-mir-6914
- mmu-mir-6915
- mmu-mir-6917
- mmu-mir-6920
- mmu-mir-6921
- mmu-mir-6922
- mmu-mir-6928
- mmu-mir-6930
- mmu-mir-6943
- mmu-mir-695
- mmu-mir-6957
- mmu-mir-6977
- mmu-mir-6979
- mmu-mir-6988
- mmu-mir-6995
- mmu-mir-7001
- mmu-mir-7037
- mmu-mir-7040
- mmu-mir-7048
- mmu-mir-7054
- mmu-mir-7055
- mmu-mir-7081
- mmu-mir-7085
- mmu-mir-7088
- mmu-mir-709
- mmu-mir-7091
- mmu-mir-713
- mmu-mir-7227
- mmu-mir-7231
- mmu-mir-760
- mmu-mir-762
- mmu-mir-7654
- mmu-mir-7656
- mmu-mir-7658
- mmu-mir-7659
- mmu-mir-7666
- mmu-mir-7671
- mmu-mir-7687
- mmu-mir-7688
- mmu-mir-8095
- mmu-mir-8096
- mmu-mir-8099-1
- mmu-mir-8105
- mmu-mir-8108
- mmu-mir-8109
- mmu-mir-8113
- mmu-mir-8120
- mmu-mir-92a-1
- mmu-mir-93
- mmu-mir-9768

Level 2: binding at a promoter supported by high-throughput data (296):
mmu-mir-6962, mmu-mir-5104, mmu-mir-29a, mmu-mir-24-1, mmu-mir-148a, mmu-mir-7073, mmu-mir-1950, mmu-mir-1839, mmu-mir-652, mmu-mir-1938, mmu-mir-1b, mmu-mir-6965, mmu-mir-6984, mmu-mir-3091, mmu-mir-5046, mmu-mir-7673, mmu-let-7f-1, mmu-mir-151, mmu-mir-7033, mmu-mir-7051, mmu-mir-148b, mmu-mir-3473e, mmu-mir-3076, mmu-mir-3068, mmu-mir-7670,
mmu-mir-6955, mmu-mir-466q, mmu-mir-15a, mmu-mir-7020, mmu-mir-29c, mmu-mir-3572, mmu-mir-501, mmu-mir-1892, mmu-mir-1896, mmu-mir-3960, mmu-mir-6539, mmu-mir-7225, mmu-mir-6936, mmu-mir-26a-2, mmu-mir-671, mmu-mir-188, mmu-mir-29b-1, mmu-mir-7064, mmu-mir-6904, mmu-mir-5616, mmu-mir-155, mmu-mir-6916, mmu-mir-6908, mmu-mir-6541, mmu-mir-7672,
mmu-mir-8101, mmu-mir-3569, mmu-mir-7034, mmu-mir-362, mmu-mir-7036b, mmu-mir-30e, mmu-mir-23b, mmu-mir-6900, mmu-mir-6359, mmu-mir-6537, mmu-mir-6941, mmu-mir-361, mmu-mir-7237, mmu-mir-128-2, mmu-mir-6934, mmu-mir-3062, mmu-mir-449a, mmu-mir-702, mmu-mir-207, mmu-mir-7024, mmu-mir-8098, mmu-mir-181a-1, mmu-mir-6919, mmu-mir-1960, mmu-mir-7219,
mmu-mir-3113, mmu-mir-449b, mmu-mir-139, mmu-mir-7004, mmu-mir-6947, mmu-mir-8097, mmu-mir-7087, mmu-mir-3064, mmu-mir-7235, mmu-mir-6903, mmu-mir-7655, mmu-mir-6970, mmu-mir-7071, mmu-mir-8092, mmu-mir-5618, mmu-mir-7058, mmu-mir-8118, mmu-mir-7022, mmu-mir-7015, mmu-mir-7016, mmu-mir-7675, mmu-mir-532, mmu-mir-2861, mmu-mir-6926, mmu-mir-3103,
mmu-mir-500, mmu-mir-22, mmu-mir-350, mmu-mir-1949, mmu-mir-3097, mmu-mir-6933, mmu-mir-6976, mmu-mir-7682, mmu-mir-3084-1, mmu-mir-301a, mmu-mir-6961, mmu-mir-1843b, mmu-mir-491, mmu-mir-6948, mmu-mir-6998, mmu-mir-320, mmu-mir-6905, mmu-mir-7a-1, mmu-mir-7648, mmu-mir-7079, mmu-mir-449c, mmu-mir-7012, mmu-mir-340, mmu-mir-1967, mmu-mir-3112,
mmu-mir-3061, mmu-mir-3473g, mmu-mir-378a, mmu-mir-6409, mmu-mir-6925, mmu-mir-3474, mmu-mir-6931, mmu-mir-6932, mmu-mir-16-2, mmu-mir-5114, mmu-mir-6913, mmu-mir-7646, mmu-mir-7028, mmu-mir-5131, mmu-mir-6418, mmu-mir-874, mmu-mir-3473f, mmu-mir-7065, mmu-mir-7003, mmu-mir-8094, mmu-mir-8119, mmu-mir-7030, mmu-mir-3058, mmu-mir-7093, mmu-mir-28a,
mmu-mir-7008, mmu-mir-7041, mmu-mir-7021, mmu-mir-150, mmu-mir-6958, mmu-mir-8103, mmu-mir-5625, mmu-mir-7061, mmu-mir-6391, mmu-mir-5101, mmu-mir-7578, mmu-mir-6967-2, mmu-let-7a-1, mmu-mir-6516, mmu-mir-6407, mmu-mir-6987, mmu-mir-6992, mmu-mir-1191a, mmu-let-7f-2, mmu-mir-5619, mmu-mir-7212, mmu-mir-700, mmu-mir-7013, mmu-mir-706, mmu-mir-546,
mmu-mir-3092, mmu-mir-1934, mmu-mir-7032, mmu-mir-3075, mmu-mir-721, mmu-mir-1951, mmu-mir-5128, mmu-mir-7661, mmu-mir-1898, mmu-mir-1927, mmu-mir-7038, mmu-mir-6997, mmu-mir-7039, mmu-mir-103-2, mmu-mir-7023, mmu-mir-33, mmu-mir-504, mmu-mir-6975, mmu-mir-7657, mmu-mir-6374, mmu-mir-7075, mmu-mir-5133, mmu-mir-27b, mmu-mir-7677, mmu-mir-345,
mmu-mir-3102, mmu-mir-455, mmu-mir-1929, mmu-mir-7653, mmu-mir-6968, mmu-mir-877, mmu-mir-6897, mmu-mir-692-1, mmu-mir-103-1, mmu-mir-7068, mmu-mir-6954, mmu-mir-7116, mmu-mir-1931, mmu-mir-7036a, mmu-mir-7090, mmu-mir-6951, mmu-mir-5116, mmu-mir-5122, mmu-mir-1190, mmu-mir-8104, mmu-mir-7092, mmu-mir-6899, mmu-mir-5130, mmu-mir-30d, mmu-mir-1903,
mmu-mir-7667, mmu-mir-681, mmu-mir-1306, mmu-mir-8102, mmu-mir-29b-2, mmu-mir-3618, mmu-mir-6964, mmu-mir-7042, mmu-mir-5100, mmu-mir-7082, mmu-mir-6918, mmu-mir-1981, mmu-mir-6929, mmu-mir-98, mmu-mir-6993, mmu-mir-425, mmu-mir-331, mmu-mir-1954, mmu-mir-1966, mmu-mir-664, mmu-mir-6924, mmu-mir-1958, mmu-mir-101b, mmu-mir-8114, mmu-mir-6963,
mmu-mir-3098, mmu-mir-7009, mmu-mir-153, mmu-mir-342, mmu-mir-5623, mmu-mir-7026, mmu-mir-7652, mmu-mir-6392, mmu-mir-6399, mmu-mir-6946, mmu-mir-3101, mmu-let-7d, mmu-mir-7669, mmu-mir-693, mmu-mir-6994, mmu-mir-761, mmu-mir-423, mmu-mir-191, mmu-mir-7002, mmu-mir-7052, mmu-mir-5134, mmu-let-7g, mmu-mir-7089, mmu-mir-9769, mmu-mir-6898,
mmu-mir-6967-1, mmu-mir-7115, mmu-mir-30c-1, mmu-mir-3620, mmu-mir-8093, mmu-mir-6403, mmu-mir-7046, mmu-mir-8106, mmu-mir-704, mmu-mir-6971, mmu-mir-7647, mmu-mir-6907, mmu-mir-6952, mmu-mir-128-1, mmu-mir-6896, mmu-mir-181b-1, mmu-mir-16-1, mmu-mir-3094, mmu-mir-15b, mmu-mir-7663, mmu-mir-7650

Transcription factor: Ikzf3 (IKAROS family zinc finger 3)
